CSRNP2 (Homo sapiens): relations recorded in curated interaction databases

CSRNP2 interacts with HNRNPH1 (BioGRID) [PMID 26760575]; PPP1CA (BIND/IntAct/BioGRID/HPRD) [PMID 15231748, 19389623, 25416956, 26186194, 28514442, 32296183 and 1 more]; PPP1CB (IntAct/BioGRID) [PMID 25416956, 32296183]; PPP1CC (IntAct/BioGRID) [PMID 25416956, 26186194, 28514442, 29892012, 32296183, 33961781].